Gene set: nucleotidase activity (GO:0008252)
Species: Danio rerio
Database: FishEnrichr library GO Molecular Function 2018
Set type: genes annotated to a Gene Ontology molecular function

Genes (13):
nt5dc1, nt5c1ab, nt5c2a, nt5c1aa, bpnt2, nt5c2b, nt5c3a, nt5c2l1, nt5dc3, bpnt1, nt5c1bb, nt5dc2, nt5c1ba
